# ZBTB34 (zinc finger and BTB domain containing 34)

Organism: Homo sapiens
Source: ChEA3 tissue library, liver
Content: genes co-expressed with the factor in samples of this tissue

Co-expressed genes (300):
DCP2, BARD1, MOB1B, ARMC8, CLCN3, JARID2, JAK2, C18orf54, MLLT3, SENP1, KIAA1586, BTK, SENP5, CEP135, CEP44, TMED8, ABCC4, VPS8, MPP1, IPO11, XK, CDYL, SSX2IP, GFI1B, GAB1,
NEDD1, CORO1C, ZNF518B, ANKRD27, BRWD3, OSBPL8, DNM1L, SHOC2, SPECC1, ARHGAP6, UIMC1, NPAT, OPA1, AC004381.6, LANCL3, RYBP, GAPVD1, MTMR2, SCLT1, XKR6, CLHC1, STK26, GPD2, BNIP3L, KCTD20,
GCSAML, IGF2BP3, SH3TC2, HIPK1, PRKAR2B, CENPU, ZNF121, H4C8, CEP128, PIP5K1B, PCYT1B, NUDT21, KLHL18, SLC8A3, AGTPBP1, MTURN, SLMAP, CEP162, LRBA, RNF6, KIF20B, SBNO1, KIF2A, KDM3B, FAR1,
PPP1R12A, CCDC18, CCP110, KIF24, PWWP2A, OR2W3, SLFN14, FANCB, SP4, MBD5, HK1, H2BC21, LIN54, STON2, H2BC9, PELI2, NFE2, ABRAXAS1, PARPBP, CRKL, PIKFYVE, PIK3CB, SMARCA5, CTCF, MBNL1,
NEIL3, CASP3, E2F3, RNF24, DCAF16, SLC39A10, MTPN, POLR2M, ELF1, ST8SIA6, NAP1L1, STXBP5, TBL1XR1, GAB3, MAP4K5, RGS6, GMPR, BTRC, BICD2, MATR3, CENPI, ARHGAP18, SUSD1, SEPTIN7, MOB1A,
TMPPE, TLN1, DDX52, TBPL1, STX7, P2RX1, STXBP3, MACIR, LCOR, AC006116.22, MIS18BP1, ZC3HAV1L, RO60, SYCP2L, ZGRF1, TAFA2, HMGB1, KLHL6, KIDINS220, DCLRE1B, UBXN7, ACAP2, STRN, RIT1, HBBP1,
CAB39, RABGAP1L, MSANTD3-TMEFF1, PTGS1, AMMECR1, H1-6, RFX3, BACH1, SPART, DPY19L2, RAB6B, HAUS6, USP33, NRAS, RNF38, PHF6, PHKB, H4C10P, SNAP23, LRP12, SMARCAD1, AMD1, CDKAL1, CPAP, DENND4C,
GRAP2, INKA2, USP24, ARMCX6, LIMS1, MITF, NT5M, ZNF551, GATA1, ZNF8-ERVK3-1, GNPDA2, EPS15, XPNPEP1, STIL, KIF18A, THOC2, PSTPIP2, RANBP2, BRCA2, EGF, BMP2K, CEP192, TM6SF1, CDKN2AIP, DCLRE1A,
SCML2, VPS13A, ARHGEF9, VCL, H3C10, ZNF730, MED12L, CEP295, USP37, DNM3, INKA1, FER, ZNF714, ARL15, NBAS, NEK1, ZNF678, ZNF451, MMS22L, SLF1, HACD4, VPS41, TEX10, TGS1, DHX9,
RLIM, ARID2, TAL1, PTBP3, CYTL1, DNAJC6, CKAP2, WDR44, TBC1D23, PTK2, STAP1, H2BC12, WDHD1, TXNDC16, ATAD2B, GPCPD1, ITGB3, PRKCB, TRDMT1, APLF, PHTF2, MTF2, AHCTF1, PLAG1, PLK4,
FUBP1, H2BC15, TRIP12, ITGB3BP, EAF2, PCNP, CDC27, SMC2, G3BP2, MPL, PRR14L, LGALSL, AP000705.8, RC3H2, DNAH12, AC064850.4, GTPBP2, UBR1, PGM2L1, PAN3, ZNF175, TADA2A, MGA, PARVB, CENPK,
SENP7, CDC14A, RFESD, ACER2, USP32, CNOT6, SCAF8, ARHGAP11B, BLM, G2E3, SAXO6, ARMC3, POLQ, RRM2P3, MLC1, RP3-370M22.8, FBXO5, MKRN1, TEX9, POC1B, SWT1, ASS1P1, NRGN, NUDT4, CKAP5
